Arp2/3 complex-mediated actin nucleation
Bos taurus, Gene Ontology annotations

The actin nucleation process in which actin monomers combine to form a new branch on the side of an existing actin filament; mediated by the Arp2/3 protein complex and its interaction with other proteins.

Identifier: GO:0034314
Synonyms: actin filament branch nucleation; branched actin filament nucleation
Parent terms: is a actin nucleation
Aspect: biological process
Evidence codes: IBA biological aspect of ancestor; IEA electronic annotation; ISS sequence or structural similarity

Genes annotated directly (4):
- ACTR2 (actin related protein 2): involved in, ISS; IBA
- ACTR3 (actin related protein 3): involved in, ISS; IBA
- JMY (junction mediating and regulatory protein, p53 cofactor): involved in, IBA
- WASHC1 (WASH complex subunit 1): involved in, IEA; ISS; IBA

Genes annotated directly: involved in, IEA (4):
- A0ABI0NK72
- ACTR3B (actin related protein 3B)
- IQGAP2 (IQ motif containing GTPase activating protein 2)
- WIPF3 (WAS/WASL interacting protein family member 3)

Genes annotated directly: involved in, IEA; IBA (7):
ARPC1A, ARPC1B, ARPC2, ARPC3, ARPC4, ARPC5, ARPC5L
